# Abdominal aortic calcification

Organism: Homo sapiens
Source: Human Phenotype Ontology gene annotations

An accumulation of calcium and phosphate in arteries with mineral deposits in the intimal or medial layer of the vessel wall in abdominal aorta.

Genes with this phenotype in their diseases (2):
- ABCC6 (ATP binding cassette subfamily C member 6): arterial calcification, generalized, of infancy, 1 (OMIM:208000, 2/2)
- ENPP1 (ectonucleotide pyrophosphatase/phosphodiesterase 1): arterial calcification, generalized, of infancy, 1 (OMIM:208000, 2/2)

Identifier: HP:0031313
Parent terms: is a Calcification of the aorta
